Organism: Sus scrofa
Source: Gene Ontology annotations
Aspect: cellular component
Evidence codes: IBA biological aspect of ancestor; IEA electronic annotation

Genes annotated directly (4):
- ERN2 (endoplasmic reticulum to nucleus signaling 2): part of, IBA; IEA
- MAP3K5 (mitogen-activated protein kinase kinase kinase 5): part of, IEA
- TRAF2 (TNF receptor associated factor 2): part of, IBA; IEA
- ERN1 (endoplasmic reticulum to nucleus signaling 1): part of, IEA

GO term: IRE1-TRAF2-ASK1 complex
A protein complex of the endoplasmic reticulum membrane that consists of IRE1 (Inositol-requiring enzyme-1), TRAF2 (TNF receptor-associated factor 2) and ASK1 (Apoptosis signal-regulating kinase 1, a MAP3K).
Identifier: GO:1990604
Parent terms: is a membrane protein complex; is a endoplasmic reticulum protein-containing complex; part of endoplasmic reticulum membrane
